GO term: phosphatidylinositol-4,5-bisphosphate 4-phosphatase activity
Species: Bos taurus
Database: Gene Ontology annotations
Description: Catalysis of the reaction: 1-phosphatidyl-1D-myo-inositol 4,5-bisphosphate + H2O = 1-phosphatidyl-1D-myo-inositol 3-phosphate + phosphate.
Identifier: GO:0034597
Synonyms: 1-phosphatidyl-1D-myo-inositol-4,5-bisphosphate 4-phosphohydrolase activity; phosphatidyl-myo-inositol-4,5-bisphosphate 4-phosphohydrolase activity
Parent terms: is a phosphatidylinositol phosphate 4-phosphatase activity; is a phosphatidylinositol-4,5-bisphosphate phosphatase activity
Aspect: molecular function
Evidence codes: IBA biological aspect of ancestor; IEA electronic annotation; ISS sequence or structural similarity

Genes annotated directly (2):
- PIP4P1 (phosphatidylinositol-4,5-bisphosphate 4-phosphatase 1): enables, IEA
- PIP4P2 (phosphatidylinositol-4,5-bisphosphate 4-phosphatase 2): enables, IEA; ISS; IBA
